Gene set: PMC8096789-MOL2-15-1566-s002.docx-0-HIPK3 HIPK3
Species: Homo sapiens
Database: Enrichr library Rummagene kinases
Study: PMC8096789
Set type: gene sets mined from supplementary tables of open-access papers
Resource: https://rummagene.com/

Genes (100):
CSNK1G1, DOK1, PANK2, PPM1L, NRP2, ADCK1, MAP2K5, NUDT14, LPIN2, PKM, G6PC3, DDR1, BRAF, EEF2K, PTPRK, CDK19, ATRIP, GRK6, PIP4K2A, TJP2, ERBB4, ZAP70, PPP3CC, PTP4A1, RIPK2,
SGPP2, PPP1CA, TSKS, INPPL1, HIPK1, KDR, NT5C1B, FN3K, TESK1, PRKD1, CDKL2, PTPRN2, PPP3CB, RPS6KB1, PFKFB2, EPHB1, SYNJ2, LIMK2, SCYL3, MAST3, PANK4, MTOR, PIK3CB, PIK3AP1, NCK2,
PI4KB, CTDSP1, CHKA, DUSP22, CMPK2, CDKL5, CNKSR3, MASTL, ROCK2, FN3KRP, AXL, SRC, PPP1R16B, DAPK3, EIF2AK3, CDKN3, AKT1, LMTK1, PIP5K1C, FES, CAMK2B, CDK14, DYRK3, STK38, NT5C1B-RDH14,
PTPRM, PPP5C, TNK2, PRKCH, GIT1, CDK12, MAP2K2, MPP3, CSNK1G2, AMHR2, PPP4C, DUSP3, EYA3, ROR2, CSNK2A2, BRD3, CAMK2G, TIMM50, TWF1, CAMK1D, INPP5D, PIP4K2C, STK10, PPP2R3A, PTK2
